# positive regulation of protein localization to spindle pole body

Organism: Canis lupus familiaris
Source: Gene Ontology annotations
Aspect: biological process
Evidence codes: IBA biological aspect of ancestor; IEA electronic annotation

Any process that activates or increases the frequency, rate or extent of protein localization to spindle pole body.

Genes annotated directly (1):
- NUMA1 (nuclear mitotic apparatus protein 1): involved in, IBA; IEA

Identifier: GO:1902365
Synonyms: positive regulation of protein localisation to spindle pole body; up regulation of protein localisation to spindle pole body; up regulation of protein localization to spindle pole body; up-regulation of protein localisation to spindle pole body; up-regulation of protein localization to spindle pole body; upregulation of protein localisation to spindle pole body
Parent terms: is a regulation of protein localization to spindle pole body; is a positive regulation of protein localization
Regulates: positively regulates protein localization to spindle pole body
